# Eye-melanocyte

Organism: Homo sapiens
Source: Enrichr library Tabula Sapiens
Set type: marker genes of a cell type
Resource: https://tabula-sapiens-portal.ds.czbiohub.org/

Genes (100):
ACTG1 APOE B2M C11orf96 CD59 CD63 CRYAB DCT EDNRB EEF1A1 EIF1 FAU FTH1 FTL H3-3B HSP90AA1 HSP90AB1 HSPA1A IFITM3 MGP MITF MLANA MT-ATP6 MT-CO1 MT-CO2
MT-CO3 MT-CYB MT-ND1 MT-ND2 MT-ND3 MT-ND4 MT-ND5 MT2A NACA PMEL PTMA RACK1 RPL10A RPL11 RPL12 RPL13A RPL14 RPL15 RPL18 RPL18A RPL19 RPL21 RPL23A RPL26 RPL27A
RPL28 RPL29 RPL3 RPL30 RPL32 RPL34 RPL35 RPL35A RPL36 RPL37 RPL37A RPL38 RPL39 RPL41 RPL5 RPL6 RPL7A RPL8 RPL9 RPLP0 RPLP1 RPLP2 RPS11 RPS13 RPS14
RPS15 RPS15A RPS16 RPS18 RPS19 RPS2 RPS21 RPS23 RPS24 RPS27 RPS27A RPS28 RPS29 RPS3 RPS3A RPS4X RPS5 RPS6 RPS7 RPS8 RPS9 TMSB10 TPT1 TYRP1 VIM
